RHO GTPases activate CIT
Homo sapiens, Harmonizome dataset Reactome Pathways 2024

Link: https://reactome.org/PathwayBrowser/#/R-HSA-5625900
Set type: pathway
Association: protein-pathway associations from curated pathways
Measurement: association by literature curation

Genes (19):
CDKN1B, CIT, DLG4, KIF14, MYH10, MYH11, MYH14, MYH9, MYL12B, MYL6, MYL9, PPP1CB, PPP1R12A, PPP1R12B, PRC1, RAC1, RHOA, RHOB, RHOC
